Organism: Pseudomonas aeruginosa PAO1
Source: Gene Ontology annotations
Aspect: molecular function
Evidence codes: IBA biological aspect of ancestor; IDA direct assay; IEA electronic annotation

Genes annotated directly (1):
- trpC: enables, IDA PMID:22555873; IEA; IBA

GO term: indole-3-glycerol-phosphate synthase activity
Catalysis of the reaction: 1-(2-carboxyphenylamino)-1-deoxy-D-ribulose 5-phosphate = 1-(indol-3-yl)glycerol 3-phosphate + CO2 + H2O.
Identifier: GO:0004425
Parent terms: is a carboxy-lyase activity
